GO term: maintenance of protein localization in organelle
Species: Rattus norvegicus
Database: Gene Ontology annotations
Description: Any process in which a protein is maintained in a specific location a specific location on or in an organelle, and is prevented from moving elsewhere. Encompasses establishment of localization in the membrane or lumen of a membrane-bounded organelle.
Identifier: GO:0072595
Synonyms: maintenance of protein localisation to organelle; maintenance of protein localization to organelle
Parent terms: is a maintenance of protein location in cell; part of protein localization to organelle
Child terms with annotated genes: maintenance of protein localization in endoplasmic reticulum (14); maintenance of protein location in nucleus (25); maintenance of protein location in mitochondrion (5)
Aspect: biological process
Evidence codes: ISO sequence orthology

Genes annotated directly (2):
- Sufu (SUFU negative regulator of hedgehog signaling): acts upstream of or within, ISO
- Tmed2 (transmembrane p24 trafficking protein 2): acts upstream of or within, ISO

Further genes annotated to more specific terms (44):
- Hspa5 (heat shock protein family A (Hsp70) member 5)
- Kdelr2 (KDEL endoplasmic reticulum protein retention receptor 2)
- Park7 (Parkinsonism associated deglycase)
- Arl2 (ARF like GTPase 2)
- Kdelr3 (KDEL endoplasmic reticulum protein retention receptor 3)
- Gja1 (gap junction protein, alpha 1)
- Pink1 (PTEN induced kinase 1)
- Hdac3 (histone deacetylase 3)
- Topors (TOP1 binding arginine/serine rich protein, E3 ubiquitin ligase)
- Morc3 (MORC family CW-type zinc finger 3)
- Fkrp (fukutin related protein)
- Sun2 (Sad1 and UNC84 domain containing 2)
- Insig1 (insulin induced gene 1)
- Hnrnpu (heterogeneous nuclear ribonucleoprotein U)
- Hk2 (hexokinase 2)
- Tspo (translocator protein)
- Insig2 (insulin induced gene 2)
- Rer1 (retention in endoplasmic reticulum sorting receptor 1)
- Taf3 (TATA-box binding protein associated factor 3)
- Sp100 (SP100 nuclear body protein)
- Supt7l (SPT7 like, STAGA complex subunit gamma)
- Grk2 (G protein-coupled receptor kinase 2)
- Bbs4 (Bardet-Biedl syndrome 4)
- Erlec1 (endoplasmic reticulum lectin 1)
- Bard1 (BRCA1 associated RING domain 1)
- Pgr (progesterone receptor)
- Kdelr1 (KDEL endoplasmic reticulum protein retention receptor 1)
- Syne1 (spectrin repeat containing nuclear envelope protein 1)
- Frey1 (Frey regulator of sperm-oocyte fusion 1)
- Arl2bp (ARF like GTPase 2 binding protein)
- Grik5 (glutamate ionotropic receptor kainate type subunit 5)
- Cdk5 (cyclin-dependent kinase 5)
- Fam76b (family with sequence similarity 76, member B)
- Taf8 (TATA-box binding protein associated factor 8)
- Txn1 (thioredoxin 1)
- Pml (PML nuclear body scaffold)
- Sun1 (Sad1 and UNC84 domain containing 1)
- Rangap1 (RAN GTPase activating protein 1)
- Akt1 (AKT serine/threonine kinase 1)
- LOC120102490 (insulin-induced gene 1 protein-like)
- Nr5a1 (nuclear receptor subfamily 5, group A, member 1)
- Hk1 (hexokinase 1)
- Skp1 (S-phase kinase-associated protein 1)
- Os9 (OS9, endoplasmic reticulum lectin)
